GO term: glycerol catabolic process
Species: Drosophila melanogaster
Database: Gene Ontology annotations
Description: The chemical reactions and pathways resulting in the breakdown of glycerol, 1,2,3-propanetriol, a sweet, hygroscopic, viscous liquid, widely distributed in nature as a constituent of many lipids.
Identifier: GO:0019563
Synonyms: glycerol breakdown; glycerol catabolism; glycerol degradation
Parent terms: is a glycerol metabolic process; is a alditol catabolic process
Aspect: biological process
Evidence codes: IEA electronic annotation

Genes annotated directly (2):
- Gk1 (Glycerol kinase 1): involved in, IEA
- Gk2 (Glycerol kinase 2): involved in, IEA
